Organism: Rattus norvegicus
Source: Gene Ontology annotations
Aspect: cellular component
Evidence codes: IBA biological aspect of ancestor; IDA direct assay; IEA electronic annotation; ISO sequence orthology; ISS sequence or structural similarity

Genes annotated directly (20):
- Golph3l: located in, ISS
- Si (sucrase-isomaltase): located in, IDA PMID:3536655
- Rab34 (RAB34, member RAS oncogene family): is active in, IBA | located in, ISO
- Furin (furin (paired basic amino acid cleaving enzyme)): located in, IDA PMID:16541018
- Acp3 (acid phosphatase 3): located in, IDA PMID:977936
- Golga5 (golgin A5): is active in, IBA | located in, ISO
- Gcnt1 (glucosaminyl (N-acetyl) transferase 1): located in, ISO
- Bet1: located in, IDA PMID:8621431
- Lyset (lysosomal enzyme trafficking factor): located in, IEA; ISO
- Rab30 (RAB30, member RAS oncogene family): located in, ISO
- Cit (citron rho-interacting serine/threonine kinase): located in, IDA PMID:14595335
- Golph3: located in, ISS; ISO
- Stx16 (syntaxin 16): located in, IEA; ISO
- Ggta1 (glycoprotein alpha-galactosyltransferase 1): located in, IDA PMID:17206613
- Cttn (cortactin): located in, IDA PMID:15821732
- Hspd1 (heat shock protein family D (Hsp60) member 1): located in, IDA PMID:10806118
- Nucb1 (nucleobindin 1): located in, IEA
- Sorl1 (sortilin related receptor 1): located in, IEA; ISO
- Pld1 (phospholipase D1): located in, IDA PMID:12429836
- Nucb2 (nucleobindin 2): located in, IEA

Further genes annotated to more specific terms (82):
- A3galt2 (alpha 1,3-galactosyltransferase 2)
- Abo (ABO, alpha 1-3-N-acetylgalactosaminyltransferase and alpha 1-3-galactosyltransferase)
- Abo3 (histo-blood group ABO system transferase 3)
- Atl1 (atlastin GTPase 1)
- Atp2c1 (ATPase secretory pathway Ca2+ transporting 1)
- B3galt6 (Beta-1,3-galactosyltransferase 6)
- B4galnt3 (beta-1,4-N-acetyl-galactosaminyl transferase 3)
- B4galnt4 (beta-1,4-N-acetyl-galactosaminyl transferase 4)
- B4galt1 (beta-1,4-galactosyltransferase 1)
- B4galt2 (beta-1,4-galactosyltransferase 2)
- B4galt3 (beta-1,4-galactosyltransferase 3)
- B4galt5 (beta-1,4-galactosyltransferase 5)
- B4galt6 (beta-1,4-galactosyltransferase 6)
- B4galt7 (beta-1,4-galactosyltransferase 7)
- Bcap31 (B-cell receptor-associated protein 31)
- Cant1 (calcium activated nucleotidase 1)
- Chpf (chondroitin polymerizing factor)
- Chpf2 (chondroitin polymerizing factor 2)
- Chsy1 (chondroitin sulfate synthase 1)
- Chsy3 (chondroitin sulfate synthase 3)
- Csgalnact1 (chondroitin sulfate N-acetylgalactosaminyltransferase 1)
- Csgalnact2 (chondroitin sulfate N-acetylgalactosaminyltransferase 2)
- Fut1 (fucosyltransferase 1)
- Fut2 (fucosyltransferase 2)
- Fut4 (fucosyltransferase 4)
- Fut7 (fucosyltransferase 7)
- Fut8 (fucosyltransferase 8)
- Gal3st3 (galactose-3-O-sulfotransferase 3)
- Gal3st4 (galactose-3-O-sulfotransferase 4)
- Galnt1 (polypeptide N-acetylgalactosaminyltransferase 1)
- Galnt2 (polypeptide N-acetylgalactosaminyltransferase 2)
- Gbf1
- Glg1
- Glt6d3 (glycosyltransferase 6 domain containing 3)
- Golga2 (golgin A2)
- Golim4
- Golt1a
- Gorasp2
- Gosr1
- Gphra
- Hace1 (HECT domain and ankyrin repeat containing, E3 ubiquitin protein ligase 1)
- Hid1 (HID1 domain containing)
- Inpp5e (inositol polyphosphate-5-phosphatase E)
- Llgl1 (LLGL scribble cell polarity complex component 1)
- Lyz2 (lysozyme 2)
- Man2a1 (mannosidase, alpha, class 2A, member 1)
- Mgat3 (beta-1,4-mannosyl-glycoprotein 4-beta-N-acetylglucosaminyltransferase)
- Mob4 (MOB family member 4, phocein)
- Necab3 (N-terminal EF-hand calcium binding protein 3)
- Nsg1 (neuronal vesicle trafficking associated 1)
- Nsg2 (neuronal vesicle trafficking associated 2)
- Pcsk5 (proprotein convertase subtilisin/kexin type 5)
- Pitpnm1 (phosphatidylinositol transfer protein, membrane-associated 1)
- Psenen (presenilin enhancer gamma secretase subunit)
- Rab21 (RAB21, member RAS oncogene family)
- RT1-CE16 (RT1 class I, locus CE16)
- Sar1a (secretion associated, Ras related GTPase 1A)
- Sar1b (secretion associated, Ras related GTPase 1B)
- Scfd1 (sec1 family domain containing 1)
- Sec1 (secretory blood group 1)
- Sgms1 (sphingomyelin synthase 1)
- Slc30a5 (solute carrier family 30 member 5)
- Slc30a7 (solute carrier family 30 member 7)
- Smpd3 (sphingomyelin phosphodiesterase 3)
- Sort1 (sortilin 1)
- St3gal1 (ST3 beta-galactoside alpha-2,3-sialyltransferase 1)
- St3gal2 (ST3 beta-galactoside alpha-2,3-sialyltransferase 2)
- St3gal3 (ST3 beta-galactoside alpha-2,3-sialyltransferase 3)
- St3gal4 (ST3 beta-galactoside alpha-2,3-sialyltransferase 4)
- St6gal1 (ST6 beta-galactoside alpha-2,6-sialyltransferase 1)
- St6gal2 (ST6 beta-galactoside alpha-2,6-sialyltransferase 2)
- Tmed2 (transmembrane p24 trafficking protein 2)
- Tmed3 (transmembrane p24 trafficking protein 3)
- Tmem115 (transmembrane protein 115)
- Tmem59 (transmembrane protein 59)
- Tmem87a (transmembrane protein 87A)
- Tmem87b (transmembrane protein 87B)
- Uxs1 (UDP-glucuronate decarboxylase 1)
- Xylt1 (xylosyltransferase 1)
- Yipf1 (Yip1 domain family, member 1)
- Yipf2 (Yip1 domain family, member 2)
- Yipf6 (Yip1 domain family, member 6)

GO term: Golgi cisterna
Any of the thin, flattened membrane-bounded compartments that form the central portion of the Golgi complex.
Identifier: GO:0031985
Synonyms: Golgi apparatus cisterna
Parent terms: is a Golgi apparatus subcompartment; part of Golgi stack
Child terms with annotated genes: Golgi cis cisterna (15); Golgi trans cisterna (10); Golgi medial cisterna (16); Golgi cisterna membrane (67)
